Set: Hypoalbuminemia
Species: Homo sapiens
Database: Harmonizome dataset CTD Gene-Disease Associations
Description: Reduction in the concentration of albumin in the blood. (Human Phenotype Ontology, HP_0003073)
Link: http://ctdbase.org/detail.go?type=disease&acc=MESH:D034141
Set type: disease
Association: gene-disease associations by manual literature curation
Measurement: association by literature curation

Genes (75):
- TNFRSF1B (TNF receptor superfamily member 1B)
- ALB (albumin)
- IL6 (interleukin 6)
- CAT (catalase)
- SOD2 (superoxide dismutase 2)
- BAX (BCL2 associated X, apoptosis regulator)
- BCL2 (BCL2 apoptosis regulator)
- PTGS2 (prostaglandin-endoperoxide synthase 2)
- HMOX1 (heme oxygenase 1)
- CASP3 (caspase 3)
- ABCC1 (ATP binding cassette subfamily C member 1 (ABCC1 blood group))
- CTSB (cathepsin B)
- TNF (tumor necrosis factor)
- TIMP1 (TIMP metallopeptidase inhibitor 1)
- AQP2 (aquaporin 2)
- REN (renin)
- CCL2 (C-C motif chemokine ligand 2)
- ABCB1 (ATP binding cassette subfamily B member 1)
- SLC22A9 (solute carrier family 22 member 9)
- G6PD (glucose-6-phosphate dehydrogenase)
- IL1A (interleukin 1 alpha)
- NOS2 (nitric oxide synthase 2)
- VEGFA (vascular endothelial growth factor A)
- HSD11B2 (hydroxysteroid 11-beta dehydrogenase 2)
- NFKB1 (nuclear factor kappa B subunit 1)
- CASP9 (caspase 9)
- GSK3B (glycogen synthase kinase 3 beta)
- SLC22A2 (solute carrier family 22 member 2)
- CTNNB1 (catenin beta 1)
- LCN2 (lipocalin 2)
- CD44 (CD44 molecule (IN blood group))
- TIMP2 (TIMP metallopeptidase inhibitor 2)
- MAPK1 (mitogen-activated protein kinase 1)
- NOS1 (nitric oxide synthase 1)
- ABCC2 (ATP binding cassette subfamily C member 2)
- CD2AP (CD2 associated protein)
- PPARG (peroxisome proliferator activated receptor gamma)
- COL4A1 (collagen type IV alpha 1 chain)
- TGFB1 (transforming growth factor beta 1)
- GCLC (glutamate-cysteine ligase catalytic subunit)
- SERPINE1 (serpin family E member 1)
- JAK1 (Janus kinase 1)
- STAT3 (signal transducer and activator of transcription 3)
- HSPA8 (heat shock protein family A (Hsp70) member 8)
- FADD (Fas associated via death domain)
- TLR4 (toll like receptor 4)
- HSF1 (heat shock transcription factor 1)
- EDN1 (endothelin 1)
- STAT1 (signal transducer and activator of transcription 1)
- XDH (xanthine dehydrogenase)
- CYP1A1 (cytochrome P450 family 1 subfamily A member 1)
- AGT (angiotensinogen)
- ABCG2 (ATP binding cassette subfamily G member 2 (JR blood group))
- NOS3 (nitric oxide synthase 3)
- MMP2 (matrix metallopeptidase 2)
- SLC12A3 (solute carrier family 12 member 3)
- FLT1 (fms related receptor tyrosine kinase 1)
- PGD (phosphogluconate dehydrogenase)
- SLC22A6 (solute carrier family 22 member 6)
- GSR (glutathione-disulfide reductase)
- MAPK8 (mitogen-activated protein kinase 8)
- PTGS1 (prostaglandin-endoperoxide synthase 1)
- LOX (lysyl oxidase)
- CCL3 (C-C motif chemokine ligand 3)
- GCLM (glutamate-cysteine ligase modifier subunit)
- FN1 (fibronectin 1)
- IL1B (interleukin 1 beta)
- THBS1 (thrombospondin 1)
- BCL2L1 (BCL2 like 1)
- GLDC (glycine decarboxylase)
- IL10 (interleukin 10)
- NPHS1 (NPHS1 adhesion molecule, nephrin)
- UGT1A9 (UDP glucuronosyltransferase family 1 member A9)
- RELA (RELA proto-oncogene, NF-kB subunit)
- COL3A1 (collagen type III alpha 1 chain)
